Organism: Homo sapiens
Source: Harmonizome dataset DisGeNET Gene-Disease Associations
Set type: disease
Association: gene-disease associations curated from genetic association studies
Measurement: genetic association by data aggregation from genome-wide association and other genetic association studies

Genes (8):
- CASP3 (caspase 3)
- CDH1 (cadherin 1)
- CDKN2A (cyclin dependent kinase inhibitor 2A)
- DSG3 (desmoglein 3)
- GBP6 (guanylate binding protein family member 6)
- HSPD1 (heat shock protein family D (Hsp60) member 1)
- RECK (reversion inducing cysteine rich protein with kazal motifs)
- TP53 (tumor protein p53)

Set: Squamous Cell Carcinoma Of Buccal Mucosa
Link: https://www.disgenet.org/browser/0/1/0/C0280299
